Organism: Homo sapiens
Source: Enrichr library Rummagene kinases
Set type: gene sets mined from supplementary tables of open-access papers
Resource: https://rummagene.com/

Genes (32):
ABL1, ADGRA2, AKT1, ARID1A, ATM, BRAF, BRCA1, CDH2, CDH5, EPHA7, ERBB2, FGFR4, FLT1, FLT3, HOXA3, HSP90AA1, HSP90AA4P, JAK1, JAK2, KDR, KMT2A, LRP1B, MDM2, MET, NOTCH1,
NTRK2, PAK3, PKHD1, PTCH1, RUNX1, SMAD4, VHL

Gene set: PMC4064312-gm453-S1.DOCX-4-ABL2 ABL2
Study: PMC4064312
